Organism: Sus scrofa
Source: miEAA, miRBase Seed family mature

microRNAs (1):
ssc-miR-331-3p

microRNA set: CCCCUGG
